Gene set: abnormal thyroid physiology
Species: Mus musculus (genes given as human orthologs)
Database: Harmonizome dataset MPO Gene-Phenotype Associations
Link: http://www.informatics.jax.org/searches/Phat.cgi?id=MP:0002876
Set type: phenotype
Association: gene-phenotype associations from phenotyping studies of knockout mice
Measurement: association by various assays depending on phenotype

Genes (23):
- ABCA5 (ATP binding cassette subfamily A member 5)
- AIRE (autoimmune regulator)
- ATCAY (ATCAY kinesin light chain interacting caytaxin)
- CGA (glycoprotein hormones, alpha polypeptide)
- DIO1 (iodothyronine deiodinase 1)
- DUOX2 (dual oxidase 2)
- FAS (Fas cell surface death receptor)
- GFRA4 (GDNF family receptor alpha 4)
- GHR (growth hormone receptor)
- GLIS3 (GLIS family zinc finger 3)
- HPN (hepsin)
- LEP (leptin)
- LHX3 (LIM homeobox 3)
- LRPAP1 (LDL receptor related protein associated protein 1)
- MED1 (mediator complex subunit 1)
- NCOR1 (nuclear receptor corepressor 1)
- RUNX2 (RUNX family transcription factor 2)
- THRA (thyroid hormone receptor alpha)
- THRB (thyroid hormone receptor beta)
- TK1 (thymidine kinase 1)
- TPO (thyroid peroxidase)
- TPST2 (tyrosylprotein sulfotransferase 2)
- TSHR (thyroid stimulating hormone receptor)
